# neuroepithelial cell differentiation

Organism: Homo sapiens
Source: Harmonizome dataset GO Biological Process Annotations 2015
Set type: biological process

The process in which epiblast cells acquire specialized features of neuroepithelial cells. (Gene Ontology, GO_0060563)

Genes (31):
ASCL1 B9D1 BCCIP BCL2 BLOC1S6 BMP2 CITED1 EDN3 EDNRB FGF8 GLI3 HPS1 HPS4 HPS6 INSM1 KIT LRMDA MEF2C MITF MLPH MREG MYO5A OCA2 RAB27A SOX10
SOX11 SOX4 TYRP1 USP13 WNT11 WNT4

Link: http://amigo.geneontology.org/amigo/term/GO:0060563
